Set: PMC7865812 F1
Species: Homo sapiens
Database: Enrichr library PFOCR Pathways 2023
Study: PMC7865812
Set type: genes read from a pathway figure of a published paper
Resource: https://pfocr.wikipathways.org/

Genes (10):
- AR (androgen receptor)
- ASCL1 (achaete-scute family bHLH transcription factor 1)
- EZH2 (enhancer of zeste 2 polycomb repressive complex 2 subunit)
- FOXA1 (forkhead box A1)
- HIF1A (hypoxia inducible factor 1 subunit alpha)
- MYC (MYC proto-oncogene, bHLH transcription factor)
- RB1 (RB transcriptional corepressor 1)
- TP53 (tumor protein p53)
- TWIST1 (twist family bHLH transcription factor 1)
- XBP1 (X-box binding protein 1)
